# Alpha-Hydroxy-Beta-Phenyl-Propionic Acid

Organism: Homo sapiens
Source: Harmonizome dataset DrugBank Drug Targets
Set type: drug
Association: protein-drug associations by manual literature curation
Measurement: association by literature curation

Genes (14):
CPA1, RPL10L, RPL11, RPL13A, RPL15, RPL19, RPL23, RPL23A, RPL26L1, RPL3, RPL37, RPL8, RSL24D1, SNU13

Link: http://www.drugbank.ca/drugs/DB02494
